Transcription factor: ZNF154 (zinc finger protein 154)
Species: Homo sapiens
Database: ChEA3 tissue library, innate immunity
Content: genes co-expressed with the factor in samples of this tissue

Co-expressed genes (300):
PAIP2B, PCDHA10, RP11-722G7.1, TMEM25, RAD17, IFT81, XKR4, CNTNAP3B, FAM169A, SCAI, KLHL23, RALGPS2, ZNF827, HACE1, CEP97, CDH8, CCDC90B, DENND5B, ZNF568, TNFRSF19, MACROD2, SETBP1, RFTN2, GJC1, WDR17,
MAGI2, EBF1, ZFP14, PCDHA4, PTPN21, ZNF558, SEZ6, SHANK2, ARL10, CSMD2, DISP2, CEP290, ZNF292, NECAB1, RPGRIP1L, SYT16, ZNF677, TMEM106B, ZNF334, FER, ZNF532, GNAZ, AS3MT, PCYT1B, ARHGEF9,
GABRB3, IFT38, CACNG8, SOX4, SPIN3, AP3B2, CEP57, GPC2, SLC12A2, KATNAL1, ZNF23, TLCD5, NKAIN3, GPRASP3, GPR137C, PLCE1, ST8SIA1, KLHL7, MCC, MDGA2, SCRN3, DNAJC18, DZIP3, WNK3, EFCAB7,
PHTF1, PCNX4, KIAA1549, GSPT2, ZNF606, PLEKHG1, SS18, MSI2, ATRX, CFAP263, NKAPD1, DAAM1, ZNF470, PDE3A, KAT6B, AFF3, KBTBD7, SLC29A4, CEP78, GAREM1, CELSR2, FRRS1L, KLF12, PREX2, TTLL7,
DDX6, ABI2, NEGR1, PCDH15, PAWR, E2F5, SCN3B, HSF2, ARK2C, CHST9, PSIP1, TSPAN6, SENP2, DNAH7, NSD3, TMEM108, TMTC4, ZNF608, ZKSCAN1, RUFY3, GAB1, TP53BP1, FZD3, DDHD2, SKIDA1,
WDR27, ZNF605, CLASP1, RBMS3, TTC3, MYEF2, TMEM67, ADAM22, SCRN1, PYGO1, PDS5B, DACH1, ATCAY, AKAP9, LRRC4C, CHRNA7, ZNF445, ZBTB18, FNBP1L, ZEB1, ZFHX4, MAST1, PPP1R9A, GALNT13, FAXC,
PNMA2, BOD1L1, TET1, GOLGA6L9, SUN1, CCDC102B, LRATD1, RCN2, OGA, MYT1L, KIF3A, SYT5, CASC3, RFX3, KLHL42, RGMA, LSAMP, NF1, SPTBN1, ASAP3, RP11-382A20.3, PLEKHA8, FAT3, BCL11B, ARMCX4,
IDS, LMX1B, MYO16, SYTL2, PTK7, PDE1C, CECR2, CBX5, PRKAA2, ERBB4, CHD7, AKAP6, GABRG3, RORA, MPDZ, ZNF74, SFT2D3, ADGRL3, SEPTIN7, FIGN, MAP3K9, LDLRAD4, ALDH7A1, ADCYAP1R1, SRGAP3,
FAM227A, SCN2A, BICD1, SULT1C4, SLC35E2A, AFDN, SETD5, ADGRA3, LRRC49, PARD3B, CADPS, SLC7A14, KCNN3, NBEA, ABAT, MAGI3, VGLL3, KIF27, LANCL1, CROCC, C3orf70, ZNF711, NFIB, ZIC3, SCHIP1,
ENAH, LRP2, MYH10, SMARCC2, ZC3H6, CRB1, GLI3, KIAA1958, GPR173, WNT3, NEO1, NCKAP1, NOVA2, TENM3, GOLGA2P10, DPY19L2, CNTNAP2, AUTS2, OBSL1, RYR3, MATR3, DMD, EIF4ENIF1, ZNF286A, APP,
FLRT3, MCF2L, RNF150, OBI1, MBOAT2, STOX2, ROBO1, ENOX1, NTRK2, PRRC2B, RNF144A, KIF1B, CNPY1, ZFYVE9, PTPRZ1, HLTF, TENM4, DCC, MYO5B, NONO, ASXL3, PGAP1, LIPG, SCN3A, SOX9,
DHX40, FAM117B, CLVS2, ADGRB3, SOX11, WWTR1, MAGI1, SYBU, TRIM2, MAP2, PLCXD3, PPP2R2B, SLITRK5, KAZN, MIR1915HG, PCDHB2, KBTBD6, RPAIN, ZNF260, TMEM178B, CSRNP3, DCLK1, TENM1, DENND2A, OBSCN
